Organism: Homo sapiens
Source: Probes & Drugs

Targets (20):
- ADRA1D (adrenoceptor alpha 1D): cellular pActivity 5.7
- ADRA2A (adrenoceptor alpha 2A): cellular pActivity 5.58
- ADRA2B (adrenoceptor alpha 2B): cellular pActivity 5.43
- ALDH1A1 (aldehyde dehydrogenase 1 family member A1): biochemical pActivity 4.4
- CHRM1 (cholinergic receptor muscarinic 1): cellular pActivity 6.65
- CHRM2 (cholinergic receptor muscarinic 2): cellular pActivity 6.56
- CHRM3 (cholinergic receptor muscarinic 3): cellular pActivity 6.68
- CHRM4 (cholinergic receptor muscarinic 4): cellular pActivity 6.67
- CHRM5 (cholinergic receptor muscarinic 5): cellular pActivity 6.57
- CYP1A2 (cytochrome P450 family 1 subfamily A member 2): biochemical pActivity 5.3
- CYP2D6 (cytochrome P450 family 2 subfamily D member 6 (gene/pseudogene)): biochemical pActivity 5.2; cellular pActivity 5.82
- HRH1 (histamine receptor H1): antagonist; cellular pActivity 6.96; drug target
- HSD17B10 (hydroxysteroid 17-beta dehydrogenase 10): biochemical pActivity 4.4
- HTR2A (5-hydroxytryptamine receptor 2A): cellular pActivity 6.43
- HTR2B (5-hydroxytryptamine receptor 2B): cellular pActivity 5.86
- HTR2C (5-hydroxytryptamine receptor 2C): cellular pActivity 6.34
- LMNA (lamin A/C): biochemical pActivity 9.0
- SIGMAR1 (sigma receptor chaperone 1): cellular pActivity 6.12
- SLC6A2 (solute carrier family 6 member 2): cellular pActivity 5.7
- SLC6A3 (solute carrier family 6 member 3): cellular pActivity 5.7

Compound: DIMENHYDRINATE
